Organism: Rattus norvegicus
Source: Gene Ontology annotations
Aspect: biological process
Evidence codes: IBA biological aspect of ancestor; IEA electronic annotation; ISO sequence orthology; ISS sequence or structural similarity

Genes annotated directly (5):
- Ap5z1 (adaptor related protein complex 5 subunit zeta 1): acts upstream of or within, ISO
- Sgsm2 (small G protein signaling modulator 2): involved in, IEA; ISO
- Rab7b (Rab7b, member RAS oncogene family): involved in, ISO
- Snx3 (sorting nexin 3): involved in, IBA
- Gcc2 (GRIP and coiled-coil domain containing 2): involved in, ISS; IBA; ISO

GO term: late endosome to Golgi transport
The directed movement of substances from late endosomes to the Golgi.
Identifier: GO:0034499
Synonyms: prevacuolar endosome to Golgi transport; PVE to Golgi transport
Parent terms: is a retrograde transport, endosome to Golgi; is a Golgi vesicle transport
